Organism: Dictyostelium discoideum
Source: Gene Ontology annotations
Aspect: molecular function
Evidence codes: IBA biological aspect of ancestor; IEA electronic annotation

Genes annotated directly (1):
- gcvT (glycine cleavage system T-protein): enables, IEA; IBA

GO term: aminomethyltransferase activity
Catalysis of the reaction: N(6)-[(R)-S(8)-aminomethyldihydrolipoyl]-L-lysyl-[protein] + (6S)-5,6,7,8-tetrahydrofolate = N(6)-[(R)-dihydrolipoyl]-L-lysyl-[protein] + (6R)-5,10-methylene-5,6,7,8-tetrahydrofolate + NH4+.
Identifier: GO:0004047
Parent terms: is a hydroxymethyl-, formyl- and related transferase activity
